Organism: Mus musculus
Source: Gene Ontology annotations
Aspect: molecular function
Evidence codes: IEA electronic annotation; ISO sequence orthology; ISS sequence or structural similarity

Genes annotated directly (4):
- Pf4 (platelet factor 4): enables, ISS; ISO
- Cxcl10 (C-X-C motif chemokine ligand 10): enables, ISS; IEA; ISO
- Cxcl13 (C-X-C motif chemokine ligand 13): enables, ISS; ISO
- Cxcl9 (C-X-C motif chemokine ligand 9): enables, ISS; IEA; ISO

GO term: CXCR3 chemokine receptor binding
Binding to a CXCR3 chemokine receptor.
Identifier: GO:0048248
Parent terms: is a CXCR chemokine receptor binding
